# triamterene

Organism: Homo sapiens
Source: DrugCentral

Targets (7):
- CYP2D6 (cytochrome P450 family 2 subfamily D member 6 (gene/pseudogene)): pIC50 5; enzyme
- CASP1 (caspase 1): pIC50 5.436; enzyme
- SLC12A1 (solute carrier family 12 member 1): transporter
- SCNN1A (sodium channel epithelial 1 subunit alpha): blocker; mechanism of action; pIC50 5.3; ion channel
- SCNN1B (sodium channel epithelial 1 subunit beta): blocker; mechanism of action; pIC50 5.3; ion channel
- SCNN1G (sodium channel epithelial 1 subunit gamma): blocker; mechanism of action; pIC50 5.3; ion channel
- CTSG (cathepsin G): pIC50 5.13; enzyme
